Organism: Homo sapiens
Source: Rat Genome Database disease ontology annotations
Evidence codes: IAGP association of genotype and phenotype

Genes annotated directly (4):
- FOXRED1 (FAD dependent oxidoreductase domain containing 1): IAGP from ClinVar PMID:22200994
- GUCY2C (guanylate cyclase 2C): IAGP from OMIM; IAGP from ClinVar PMID:22521417; IAGP from ClinVar PMID:24033266; 3 more
- HFE (homeostatic iron regulator): IAGP PMID:30291871
- SLC6A14 (solute carrier family 6 member 14): IAGP PMID:22466613

Disease: Meconium Ileus
This disease is intestinal obstruction due to inspissated meconium in the distal ileum and cecum, which develops in utero and presents shortly after birth as a failure to pass meconium.
Identifier: DOID:9006465
Synonyms: INTESTINAL OBSTRUCTION IN THE NEWBORN DUE TO GUANYLATE CYCLASE 2C DEFICIENCY
Parent terms: is a ileus; is a Infant, Newborn, Diseases
